Disease: actinic keratosis
Species: Xenopus tropicalis
Database: Alliance of Genome Resources disease annotations
Description: White or pink lesions on the arms, hands, face, or scalp that arise from sun-induced DNA DAMAGE to KERATINOCYTES in exposed areas. They are considered precursor lesions to superficial SQUAMOUS CELL CARCINOMA.
Identifier: DOID:8866
Synonyms: actinic (solar) keratosis; actinic keratoses; senile hyperkeratosis; SK - solar keratosis; solar keratosis
Parent terms: is a pre-malignant neoplasm; is a keratosis
Evidence codes: IEA electronic annotation

Associated genes (4):
- cyp26a1 (cytochrome P450 family 26 subfamily A member 1): marker via orthology, IEA based on CYP26A1 (Hsa)
- knstrn (kinetochore localized astrin (SPAG5) binding protein): implicated via orthology, IEA based on KNSTRN (Hsa)
- oca2 (oculocutaneous albinism II): implicated via orthology, IEA based on OCA2 (Hsa)
- tgfb1 (transforming growth factor beta 1): marker via orthology, IEA based on TGFB1 (Hsa)
